Organism: Caenorhabditis elegans
Source: WormBase phenotype annotations

Genes whose perturbation gives this phenotype (1):
- acs-22 (Very long-chain fatty acid transport protein;long-chain-fatty-acid--CoA ligase): (allele) WBPaper00054769

Phenotype: intestinal integrity reduced
Animals exhibit a reduction in the integrity of the intestine, compared to controls.
Identifier: WBPhenotype:0002489
Parent terms: is a intestinal integrity variant
